Golgi to plasma membrane transport
Canis lupus familiaris, Gene Ontology annotations

The directed movement of substances from the Golgi to the plasma membrane in transport vesicles that move from the trans-Golgi network to the plasma membrane. Golgi to plasma membrane transport precedes exocytosis.

Identifier: GO:0006893
Synonyms: Golgi to plasma membrane vesicle-mediated transport
Parent terms: is a post-Golgi vesicle-mediated transport; is a vesicle-mediated transport to the plasma membrane
Child terms with annotated genes: Golgi to plasma membrane protein transport (21); trans-Golgi to periciliary membrane compartment transport (1)
Aspect: biological process
Evidence codes: IBA biological aspect of ancestor; IEA electronic annotation; ISS sequence or structural similarity

Genes annotated directly (1):
- RAB10 (RAB10, member RAS oncogene family): involved in, ISS

Genes annotated directly: involved in, IBA; IEA (11):
ARFGEF2 CCDC93 EXOC1 EXOC8 GGA1 GGA2 GGA3 LLGL1 LLGL2 RABEP1 STXBP5

Genes annotated directly: involved in, IEA (13):
- SEC16A (SEC16 homolog A, endoplasmic reticulum export factor)
- CCDC22 (coiled-coil domain containing 22)
- EXOC4 (exocyst complex component 4)
- STEAP2 (STEAP2 metalloreductase)
- EXOC6 (exocyst complex component 6)
- EXOC2 (exocyst complex component 2)
- STXBP6 (syntaxin binding protein 6)
- SORT1 (sortilin 1)
- STXBP5L (syntaxin binding protein 5L)
- ARL3 (ADP ribosylation factor like GTPase 3)
- VPS35L (VPS35 endosomal protein sorting factor like)
- EXOC6B (exocyst complex component 6B)
- EXOC5 (exocyst complex component 5)

Further genes annotated to more specific terms (18):
A0A8I3MNU4, ANK3, ARFRP1, BLZF1, CEP19, GOLGA7, GOLPH3, GOLPH3L, NSF, OPTN, PHAF1, PREPL, RAB11FIP3, RAB26, RAB31, SRPRB, SYS1, VAMP5
